Organism: Homo sapiens
Source: miEAA, miRTarBase mature

microRNAs (21):
hsa-miR-602, hsa-miR-6797-5p, hsa-miR-7111-5p, hsa-miR-6785-5p, hsa-miR-4728-5p, hsa-miR-6760-5p, hsa-miR-6883-5p, hsa-miR-6127, hsa-miR-5698, hsa-miR-4462, hsa-miR-6130, hsa-miR-4510, hsa-miR-8085, hsa-miR-149-3p, hsa-miR-6731-5p, hsa-miR-1249-5p, hsa-miR-6870-5p, hsa-miR-6133, hsa-miR-6783-5p, hsa-miR-4723-5p, hsa-miR-6129

microRNA set: PPFIA3
